RRAD (Homo sapiens): relations recorded in MSigDB transcription factor motif sets

RRAD has its expression controlled by ATF3; MEF2A; MYOD1; MYOG; NF1; PAX4; REPIN1; ZEB1.